Organism: Gallus gallus
Source: Gene Ontology annotations
Aspect: biological process
Evidence codes: IBA biological aspect of ancestor; IEA electronic annotation

Genes annotated directly: involved in, IEA (15):
A0A8V0ZNI0, AP2B1, AP2S1, AP3B2, AP3M2, CANX, CAPN2, CTBP1, DNM3, EPS15L1, ITSN1, PACSIN1, SCRIB, SH3GL1, STX1A

Genes annotated directly: involved in, IBA (7):
- AMPH (amphiphysin)
- SNCG (synuclein gamma)
- OPHN1 (oligophrenin 1)
- SH3GL2 (SH3 domain containing GRB2 like 2, endophilin A1)
- BLTP1 (bridge-like lipid transfer protein family member 1bridge-like lipid transfer protein family member 1)
- STON2 (stonin 2)
- STON1 (stonin 1)

Genes annotated directly: involved in, IBA; IEA (4):
A0A8V0YRI6, SNCB, SYNJ1, SYNJ2

Further genes annotated to more specific terms (4):
DNAJC6, DNM1, ITSN2, MX1

GO term: synaptic vesicle endocytosis
A vesicle-mediated transport process, in which the synaptic vesicle membrane constituents are retrieved from the presynaptic membrane on the axon terminal after neurotransmitter secretion by exocytosis. Synaptic vesicle endocytosis can occur via clathrin-dependent and clathrin-independent mechanisms.
Identifier: GO:0048488
Parent terms: is a presynaptic endocytosis; part of synaptic vesicle recycling
Child terms with annotated genes: synaptic vesicle budding from presynaptic endocytic zone membrane (3); synaptic vesicle uncoating (1); clathrin-dependent synaptic vesicle endocytosis (2)
